Organism: Candidozyma auris
Source: Gene Ontology annotations
Aspect: cellular component
Evidence codes: IEA electronic annotation

Genes annotated directly: located in, IEA (6):
B9J08_000269 B9J08_002083 B9J08_003241 B9J08_004042 B9J08_004339 CJI97_002934

Further genes annotated to more specific terms (75):
- ACT1 (actin)
- B9J08_000067
- B9J08_000071
- B9J08_000074
- B9J08_000131
- B9J08_000354
- B9J08_000417
- B9J08_000485
- B9J08_000492
- B9J08_000510
- B9J08_000561
- B9J08_000587
- B9J08_000748
- B9J08_000790
- B9J08_000810
- B9J08_000822
- B9J08_000945
- B9J08_000970
- B9J08_000984
- B9J08_001082
- B9J08_001137
- B9J08_001230
- B9J08_001311
- B9J08_001340
- B9J08_001432
- B9J08_001463
- B9J08_001636
- B9J08_001780
- B9J08_001868
- B9J08_002203
- B9J08_002206
- B9J08_002223
- B9J08_002322
- B9J08_002323
- B9J08_002414
- B9J08_002608
- B9J08_002611
- B9J08_002807
- B9J08_002819
- B9J08_002829
- B9J08_002838
- B9J08_003034
- B9J08_003069
- B9J08_003359
- B9J08_003360
- B9J08_003387
- B9J08_003612
- B9J08_003828
- B9J08_003854
- B9J08_004138
- B9J08_004182
- B9J08_004456
- B9J08_004653
- B9J08_004902
- B9J08_004935
- B9J08_004936
- B9J08_004938
- B9J08_004970
- B9J08_005213
- B9J08_005249
- B9J08_005283
- B9J08_005346
- CDC10 (septin CDC10)
- CJI97_000297
- CJI97_002441
- CJI97_002518
- CJI97_004583
- CNA1
- ELM1
- ERG11 (sterol 14-demethylase)
- FKS1
- GLC7 (type 1 serine/threonine-protein phosphatase catalytic subunit GLC7)
- RAS1 (Ras family GTPase RAS1)
- RHO1 (Rho family GTPase RHO1)
- TAO3

GO term: cell cortex
The region of a cell that lies just beneath the plasma membrane and often, but not always, contains a network of actin filaments and associated proteins.
Identifier: GO:0005938
Parent terms: is a cytoplasm; part of cell periphery
Child terms with annotated genes: exocyst (4); septin ring (5); cortical cytoskeleton (37); septin complex (4); cleavage apparatus septin structure (5); cortical endoplasmic reticulum (8); endocytic patch (10); cortical dynamic polarity patch (8); cell cortex region (43)
